Organism: Caenorhabditis elegans
Source: WormEnrichr library GO Biological Process GeneRIF
Set type: genes linked to the term through PubMed papers that mention both

Genes (19):
apa-2 cat-2 cdk-1 cep-1 cul-4 djr-1.1 dpy-21 egg-4 egg-5 egl-4 flr-1 flr-4 fsn-1 let-60 lgl-1 lin-1 mbk-2 ncap-1 odr-1

Set: negative regulation of protein phosphorylation (GO:0001933)
